Organism: Homo sapiens
Source: Harmonizome
Protein domains predicted for gene products based on sequence similarity to known domain signatures

## TFIIH C1-like domain
Genes: GTF2H2, GTF2H2C

## E3 ubiquitin ligase, domain of unknown function DUF908
Genes: HUWE1

## Cation channel sperm-associated protein 3
Genes: CATSPER3

## Fibrous sheath-interacting protein 1
Genes: FSIP1

## Protein N-terminal glutamine amidohydrolase, alpha beta roll
Genes: NTAQ1

## Mediator complex, subunit Med12, LCEWAV-domain
Genes: MED12, MED12L

## Ubiquinone biosynthesis protein COQ9
Genes: COQ9

## FAD binding domain
Genes: SDHA

## Transcription factor MafF
Genes: MAF

## ATP-binding cassette subfamily A member 7
Genes: ABCA7

## YhhN-like
Genes: TMEM86A, TMEM86B

## Vacuolar protein 14 C-terminal Fig4-binding domain
Genes: VAC14

## Katanin p60 subunit A-like 1, chordates
Genes: KATNAL1

## Protein-arginine deiminase (PAD) N-terminal
Genes: PADI1, PADI2, PADI3, PADI4, PADI6

## Engulfment/cell motility, ELMO
Genes: ELMO1, ELMO2, ELMO3, ELMOD1, ELMOD2, ELMOD3

## Cytokine-inducible SH2-containing protein
Genes: CISH

## DNA-directed RNA polymerase delta subunit/Asxl
Genes: ASXL1, ASXL2, ASXL3

## Transforming growth factor beta-1-induced transcript 1 protein/Leupaxin
Genes: LPXN, TGFB1I1

## Peptidyl-glycine alpha-amidating monooxygenase
Genes: PAM

## ATP-binding cassette sub-family A member 3
Genes: ABCA3

## Galactose-1-phosphate uridyl transferase, N-terminal
Genes: GALT

## Replication factor C, C-terminal domain
Genes: RFC2, RFC3, RFC4, RFC5

## Cytochrome c oxidase assembly protein CtaG/Cox11, domain
Genes: COX11

## NADH:ubiquinone oxidoreductase-like, 20kDa subunit
Genes: NDUFS7

## Platelet-activating factor receptor
Genes: PTAFR

## CRM1 C-terminal domain
Genes: XPO1, XPO4

## Nuclear RNA export factor 3
Genes: NXF3

## Glutamine synthetase, N-terminal conserved site
Genes: GLUL

## Zinc finger, XPA-type, conserved site
Genes: XPA

## High affinity immunoglobulin epsilon receptor subunit beta
Genes: MS4A2


Collection: InterPro Predicted Protein Domain Annotations
